Organism: Homo sapiens
Source: MSigDB 2026.2.Hs, GO biological process

Members (11):
TBC1D23 RNF112 CTNNB1 WNT1 BLOC1S2 EN2 EN1 CDC40 RPL10 PRICKLE1 PPIL1

Set: GOBP_EMBRYONIC_BRAIN_DEVELOPMENT
embryonic brain development
Exact source: GO:1990403
